Gene list: GOBP_RESPONSE_TO_INTERLEUKIN_12
Species: Mus musculus
Database: MSigDB 2026.2.Mm, GO biological process
Description: response to interleukin-12
Exact source: GO:0070671

Members (14):
Cd47 Ifng Il12a Il12b Il12rb1 Il12rb2 Jak2 Nfkbiz Plcb1 Ripk2 Sirpa Stat4 Ticam2 Tyk2
